GO term: regulation of mitochondrial depolarization
Species: Mus musculus
Database: Gene Ontology annotations
Description: Any process that modulates the frequency, rate or extent of the change in the membrane potential of the mitochondria from negative to positive.
Identifier: GO:0051900
Parent terms: is a regulation of membrane depolarization; is a regulation of mitochondrial membrane potential
Regulates: regulates mitochondrial depolarization
Child terms with annotated genes: positive regulation of mitochondrial depolarization (11); negative regulation of mitochondrial depolarization (8)
Aspect: biological process
Evidence codes: IEA electronic annotation; IGI genetic interaction; IMP mutant phenotype; ISO sequence orthology

Genes annotated directly (5):
- Abcd1 (ATP-binding cassette, sub-family D member 1): involved in, IMP PMID:25583114
- Gclc (glutamate-cysteine ligase, catalytic subunit): acts upstream of or within, IGI with Gclm PMID:15288121
- Gclm (glutamate-cysteine ligase, modifier subunit): acts upstream of or within, IGI with Gclc PMID:15288121
- Lrrk2 (leucine-rich repeat kinase 2): involved in, IEA; ISO
- Ppp2r3c (protein phosphatase 2, regulatory subunit B'', gamma): acts upstream of or within, IMP PMID:16129705

Further genes annotated to more specific terms (19):
- Adcy10 (adenylate cyclase 10)
- Alb (albumin)
- Alox12 (arachidonate 12-lipoxygenase)
- Bok (BCL2-related ovarian killer)
- Dcn (decorin)
- Fzd9 (frizzled class receptor 9)
- Got1 (glutamic-oxaloacetic transaminase 1, soluble)
- Hsh2d (hematopoietic SH2 domain containing)
- Kdr (kinase insert domain protein receptor)
- Mllt11 (myeloid/lymphoid or mixed-lineage leukemia; translocated to, 11)
- Myoc (myocilin)
- Ngfr (nerve growth factor receptor (TNFR superfamily, member 16))
- Oga (O-GlcNAcase)
- P2rx7 (purinergic receptor P2X, ligand-gated ion channel, 7)
- Parp1 (poly (ADP-ribose) polymerase family, member 1)
- Rack1 (receptor for activated C kinase 1)
- Rbfox2 (RNA binding protein, fox-1 homolog (C. elegans) 2)
- Src (src proto-oncogene, non-receptor tyrosine kinase)
- Tspo (translocator protein)
